Term: megakaryocyte
Species: Mus musculus
Database: TISSUES (Jensen lab), knowledge channel; confidence from 1 to 5
Description: A large cell that has a lobulated nucleus, is found especially in the bone marrow, and is the source of blood platelets.
Identifier: BTO:0000843
Parent terms: is a marrow cell
Aspect: BrendaTissueOBO

Genes annotated directly (2):
- Ubash3b (ubiquitin associated and SH3 domain containing, B): confidence 4, UniProtKB-RC
- Gp6 (glycoprotein 6 platelet): confidence 4, UniProtKB-RC
